Organism: Danio rerio
Source: Alliance of Genome Resources disease annotations
Evidence codes: IEA electronic annotation

Associated genes (1):
- ddit3 (DNA damage inducible transcript 3): implicated via orthology, IEA based on DDIT3 (Hsa)

Disease: myxoid liposarcoma
A liposarcoma that is characterized by the presence of a hypocellular spindle cell proliferation set in a myxoid background and has material basis in chromosomal translocations.
Identifier: DOID:5363
Synonyms: myxoid/round cell liposarcoma; myxoid liposarcomas
Parent terms: is a liposarcoma
